Organism: Bos taurus
Source: Gene Ontology annotations
Aspect: biological process
Evidence codes: IEA electronic annotation; ISS sequence or structural similarity

Genes annotated directly (3):
- TFAP2A (transcription factor AP-2 alpha): involved in, ISS
- OSR1 (odd-skipped related transcription factor 1): involved in, IEA
- NIPBL (NIPBL cohesin loading factor): involved in, IEA

GO term: embryonic forelimb morphogenesis
The process, occurring in the embryo, by which the anatomical structures of the forelimb are generated and organized. The forelimbs are the front limbs of an animal, e.g. the arms of a human.
Identifier: GO:0035115
Parent terms: is a embryonic limb morphogenesis; is a forelimb morphogenesis
